GO term: gluconeogenesis
Species: Rattus norvegicus
Database: Gene Ontology annotations
Description: The formation of glucose from noncarbohydrate precursors, such as pyruvate, amino acids and glycerol.
Identifier: GO:0006094
Synonyms: glucose biosynthesis; glucose biosynthetic process
Parent terms: is a glucose metabolic process; is a hexose biosynthetic process
Aspect: biological process
Evidence codes: IBA biological aspect of ancestor; IDA direct assay; IEA electronic annotation; IEP expression pattern; IMP mutant phenotype; ISO sequence orthology; ISS sequence or structural similarity; NAS non-traceable author statement; TAS traceable author statement

Genes annotated directly (26):
- Pfkfb3 (6-phosphofructo-2-kinase/fructose-2,6-biphosphatase 3): involved in, NAS PMID:15581487
- Fbp2 (fructose-bisphosphatase 2): involved in, IDA PMID:11440903; IDA PMID:4353083; IBA; IEA
- Pgk2 (phosphoglycerate kinase 2): involved in, IBA
- Gapdh (glyceraldehyde-3-phosphate dehydrogenase): involved in, IDA PMID:15720133; IMP PMID:28258188; IEA; ISO
- Pgk1 (phosphoglycerate kinase 1): involved in, IDA PMID:15720133; IMP PMID:3091090; IBA; ISO
- Cry1 (cryptochrome circadian regulator 1): involved in, ISS; ISO
- Pfkfb1 (6-phosphofructo-2-kinase/fructose-2,6-biphosphatase 1): involved in, NAS PMID:15581487
- Pgam2 (phosphoglycerate mutase 2): involved in, IDA PMID:15720133
- G6pc1 (glucose-6-phosphatase catalytic subunit 1): involved in, IDA PMID:11440903; IDA PMID:4303362; IDA PMID:4353083; TAS PMID:8865366; 3 more
- Gpi (glucose-6-phosphate isomerase): involved in, IEA; IBA; ISO
- Eno2 (enolase 2): involved in, IDA PMID:15720133
- Gpt2 (glutamic--pyruvic transaminase 2): involved in, IMP PMID:25865565
- Sds (serine dehydratase): involved in, TAS PMID:11906824; IEA
- Crtc2 (CREB regulated transcription coactivator 2): involved in, ISS; ISO
- Pck1 (phosphoenolpyruvate carboxykinase 1): acts upstream of or within, ISO | involved in, IDA PMID:11440903; TAS PMID:11820793; IDA PMID:4186849; IDA PMID:4303362; 5 more
- Fbp1 (fructose-bisphosphatase 1): involved in, IDA PMID:11440903; IDA PMID:4353083; IBA; IEA; 1 more
- Pck2 (phosphoenolpyruvate carboxykinase 2 (mitochondrial)): involved in, IDA PMID:11440903; IDA PMID:4353083; IDA PMID:6049928; IEA; 1 more
- Tpi1l2 (triosephosphate isomerase 1 like 2): involved in, IBA; IEA
- Slc39a14 (solute carrier family 39 member 14): acts upstream of, ISO
- Pc (pyruvate carboxylase): involved in, IDA PMID:4353083; IEA; IBA; ISO
- Per2 (period circadian regulator 2): involved in, ISS; ISO
- Tpi1 (triosephosphate isomerase 1): involved in, IBA; IEA; ISO
- G6pc3 (glucose 6 phosphatase catalytic subunit 3): involved in, IDA PMID:11440903; IDA PMID:4303362; IDA PMID:4353083; IBA; 2 more
- Pfkfb2 (6-phosphofructo-2-kinase/fructose-2,6-biphosphatase 2): involved in, NAS PMID:15581487
- Ppargc1a (PPARG coactivator 1 alpha): involved in, IEP PMID:21212096; ISS; IEA; ISO
- Pfkfb4 (6-phosphofructo-2-kinase/fructose-2,6-biphosphatase 4): involved in, NAS PMID:15581487

Genes annotated directly: involved in, IEA (11):
AABR07071101.1, Mir100hgl, Gapdhl2, ENSRNOG00000066746, Slc37a4, AC110981.1, LOC246267, LOC108352348, LOC134480898, LOC134483923, Aldob

Genes annotated directly: involved in, IEA; ISO (4):
Got1, Mdh2, Rbp4, Slc25a13

Genes annotated directly: involved in, ISO (4):
- Aldoc (aldolase, fructose-bisphosphate C)
- Eno1 (enolase 1)
- Pgam1 (phosphoglycerate mutase 1)
- Slc25a11 (solute carrier family 25 member 11)

Genes annotated directly: acts upstream of or within, ISO (4):
- Atf3 (activating transcription factor 3)
- Atf4 (activating transcription factor 4)
- Gpd1 (glycerol-3-phosphate dehydrogenase 1)
- Gpd2 (glycerol-3-phosphate dehydrogenase 2)

Complexes and other annotated entities (4):
- 6-phosphofructo-2-kinase/fructose-2,6-biphosphatase 1 complex: involved in, NAS PMID:15581487
- 6-phosphofructo-2-kinase/fructose-2,6-biphosphatase 2 complex: involved in, NAS PMID:15581487
- 6-phosphofructo-2-kinase/fructose-2,6-biphosphatase 3 complex: involved in, NAS PMID:15581487
- 6-phosphofructo-2-kinase/fructose-2,6-biphosphatase 4 complex: involved in, NAS PMID:15581487
